GO term: dehydroaustinol biosynthetic process
Species: Aspergillus nidulans FGSC A4
Database: Gene Ontology annotations
Description: The chemical reactions and pathways resulting in the formation of dehydroaustinol.
Identifier: GO:1900563
Synonyms: dehydroaustinol anabolism; dehydroaustinol biosynthesis; dehydroaustinol formation; dehydroaustinol synthesis
Parent terms: is a secondary metabolite biosynthetic process
Aspect: biological process
Evidence codes: IBA biological aspect of ancestor; IDA direct assay; IMP mutant phenotype

Genes annotated directly (16):
- ausN: acts upstream of or within, IMP PMID:22329759
- ausH: involved in, IBA | acts upstream of or within, IMP PMID:22329759
- ausI: acts upstream of or within, IMP PMID:22329759
- ausD: acts upstream of or within, IMP PMID:22329759
- ausE: acts upstream of or within, IMP PMID:22329759
- ANIA_02645 (uncharacterized protein): involved in, IBA
- ausK: acts upstream of or within, IMP PMID:22329759
- ANIA_11214 (uncharacterized protein): involved in, IBA | acts upstream of or within, IMP PMID:22329759
- ausA: involved in, IMP PMID:21658102
- ausF: involved in, IBA
- ausC: involved in, IDA PMID:23865690 | acts upstream of or within, IMP PMID:22329759
- ausG: acts upstream of or within, IMP PMID:22329759
- ausB: involved in, IDA PMID:23865690
- sumO (SUMO family protein SMT3): acts upstream of or within, IMP PMID:18978088
- ausS: involved in, IBA
- ausM: acts upstream of or within, IMP PMID:22329759
